Organism: Homo sapiens
Source: miEAA, NPInter precursor

microRNAs (8):
hsa-mir-107, hsa-mir-148a, hsa-mir-148b, hsa-mir-150, hsa-mir-194-2, hsa-mir-210, hsa-mir-6838, hsa-mir-98

microRNA set: PABPC4
